Organism: Homo sapiens
Source: Harmonizome dataset HMDB Metabolites of Enzymes
Set type: metabolite
Association: protein-metabolite associations by manual literature curation
Measurement: association by literature curation

Genes (8):
CYP1A1, CYP2A6, CYP2B6, CYP2E1, CYP3A4, CYP4A11, GSTA2, PPARA

Gene set: Clofibrate
A carboxylic ester that is the ethyl ester of clofibric acid. (Chemical Entities of Biological Interest Ontology, CHEBI_3750)
Link: http://www.hmdb.ca/metabolites/HMDB14774
